# adjusting

Organism: Homo sapiens
Source: Harmonizome dataset GeneRIF Biological Term Annotations
Set type: biological term
Association: gene-biological term associations from literature-supported statements describing functions of genes
Measurement: association by literature curation

Genes (76):
NHERF4, INS, ST18, MTHFR, APC, ERCC4, APP, SDCCAG8, EGFR, TCF7L2, RET, SORL1, CHRNB2, SLC6A4, AKT1, CXCL8, TLR4, DRD4, MSH2, FABP1, SH3GL2, ADIPOQ, SELP, IL6, CRP,
AS3MT, GSPT1, MAP2K1, CXCR1, VKORC1, IGFBP3, LEP, APBB1, COL11A1, MC1R, SGCZ, DHX33, HLA-A, CYP2C9, PCMTD1, CFH, TLR9, FTO, CX3CR1, GGT1, BIRC5, CFHR1, ASIC2, RETN, CTNNB1,
MEFV, ITLN1, SKI, FNDC5, CFHR3, CCL20, LDLR, MLH1, PROS1, WNT9A, MBL2, SLC45A2, MAPK3, CDC25A, HEMK2, TERT, SMAD7, NOS3, LCN2, LEPQTL1, LPL, PLEKHA7, AGT, BLVRA, CASQ2,
HBA1
